hsa-miR-199b-5p
Homo sapiens, DIANA-TarBase v9

Targets supported by HITS-CLIP (295):
ABHD10, ABI3BP, ABTB1, ACO1, ACTN1, ACVR1B, ADGRB2, ADNP, AFDN, AFF3, AKAP11, AMD1, ANGPTL1, ANK3, ANKMY2, AP3M2, APLP2, ARCN1, ARHGAP20, ARHGEF3, ARRDC3, ATG3, ATP8A1, ATR, B3GALT2,
BLOC1S6, BMPR1A, BNIP2, BRAP, C14orf132, C2CD3, CALCOCO1, CDC42BPA, CDH10, CDK6, CDK9, CDKL2, CDKL5, CDKN1C, CDS2, CELF1, CELSR1, CEP85, CLIC4, CLTC, CLVS2, CNIH1, COL12A1, COPS2, CPEB2,
CPEB4, CPS1, CRYBG3, CSNK2A3, CUL4A, DAG1, DCAF6, DENND4C, DGKE, DICER1, DMXL2, DNAAF9, DNAJC6, DNMT1, DOCK4, DSCAM, DST, EAF1, EEF1A1, EEF1A2, EIF2B3, EIF2S3, EIF5B, EMC7, ENOPH1,
ENSG00000196826, ENSG00000264058, ENSG00000269693, EPHA5, ERBB4, FAM168A, FAT1, FAT3, FGFR2, FKBP4, FRAS1, FRY, FZD2, GBE1, GLI3, GMCL1, GNAI3, GNS, GORASP2, GRB7, GRIN2B, GRM5, GRWD1, GTF3C4, H2BC4,
HECTD4, HNRNPA0, HNRNPAB, HNRNPF, HNRNPLL, HNRNPUL2-BSCL2, HS6ST2, HTR1A, HUWE1, IARS1, ILK, INVS, IPO5, KBTBD3, KCTD16, KDM1A, KDM3A, KHK, KIAA1217, KLF9, KMT2C, KMT2D, LARP4, LIMCH1, LIN7C,
LRP4, LTN1, LYST, MACF1, MAP1B, MAP2K5, MARCHF7, MARK1, MBNL1, MCF2L2, MCFD2, MEF2C, MEGF10, MGAT4B, MTA3, MTDH, MYH9, MYL6, MYO16, MYOF, NAB1, NAV1, NBAS, NBR1, NCEH1,
NCK2, NECAP1, NOTCH2, NOTCH3, NR2C2, NRAS, NRG3, NRXN1, NRXN3, NUP153, NUTF2, NXPE3, OXR1, PAK2, PAN3, PAPOLA, PAXBP1, PBRM1, PCBP1, PDZD7, PDZD8, PFKM, PGAM5, PHF12, PHF19,
PHTF2, PKN2, PKP4, PLAAT3, PNLIP, POC1B, PODXL, POLR2J2, POLR2J2-UPK3BL1, POMK, PON2, PPP2CA, PPP6C, PRP4K, PTGR3, PTPRD, PTPRG, RAB12, RAB3C, RAB9B, RALGAPA2, RANBP2, RASAL2, RB1CC1, RBBP4,
RELN, RGMB, RLF, RLIM, RNF145, ROCK1, RPGRIP1L, RPL11, RPN2, RPRD2, RUNX1T1, SALL1, SARAF, SCG3, SCN8A, SENP2, SGK1, SHOC2, SIRT1, SKI, SLC16A6, SLC1A2, SLC38A2, SLC4A7, SLC5A3,
SLC6A17, SLCO4A1, SMARCC1, SMARCE1, SMCR8, SNCG, SON, SOS1, SOX11, SPHKAP, SPOCK2, STOX2, STX12, STYX, SUN1, TACC1, TAF9B, TAOK1, TAX1BP1, TENM2, TEX10, TF, THOC5, THOC7, TMCC1,
TMEM101, TMEM108, TMEM63B, TMOD1, TMTC3, TNRC6B, TNRC6C, TRAF3, TRPC1, TSPAN6, TTBK2, TUT4, TXNRD1, U2AF2, UBA1, UBE2W, UBR2, USP24, USP34, USP46, USPL1, VPS13C, VSNL1, XPOT, XRCC6,
YTHDC1, YTHDF1, ZFP2, ZKSCAN3, ZMYM2, ZMYM4, ZNF133, ZNF189, ZNF283, ZNF292, ZNF34, ZNF35, ZNF436, ZNF441, ZNF462, ZNF562, ZNF564, ZNF606, ZNF664, ZNF684

Targets supported by HITS-CLIP, PAR-CLIP (6):
- ADAM10 (ADAM metallopeptidase domain 10)
- ATP1A1 (ATPase Na+/K+ transporting subunit alpha 1)
- CNOT9 (CCR4-NOT transcription complex subunit 9)
- XPO4 (exportin 4)
- ZNF121 (zinc finger protein 121)
- ZNF460 (zinc finger protein 460)

Targets supported by PAR-CLIP (80):
NUP93, NELFCD, PRTG, FGF2, HSP90AA1, QSER1, POSTN, RARA, QTRT2, ZWILCH, TXNDC15, ZNF763, VRK1, EIF4G1, UTP23, TMBIM6, HNRNPA2B1, SMIM15, LAMP2, OPRL1, H2AC16, ZRANB1, FBXO42, ZNF618, DSC3,
HASPIN, RGL1, COL3A1, ZNF718, POM121C, ELOVL6, EMP1, ZNF367, FAM167A, ZNF516, WEE1, MMP9, KPNB1, AEBP2, CDC123, VCPIP1, RNF38, NUDCD1, RRM1, PAFAH1B1, KBTBD8, NDN, SUZ12, SLC7A5, LDHA,
CNOT4, ATP5F1B, TNRC6A, BUB3, SF1, NUDCD2, BCL2, NCOR1, NCBP2, SUCO, MAP3K7, SCAF4, LASP1, TSN, KMT2E, MAB21L1, CAPRIN1, XPO1, NABP2, PHGDH, DHX36, SMAD1, ARHGDIA, ZNF543, EEIG1,
GPATCH8, RPL30, DDX3Y, CAMSAP2, HNRNPA1
